combined oxidative phosphorylation deficiency 40
Mus musculus, Alliance of Genome Resources disease annotations

A combined oxidative phosphorylation deficiency that has material basis in homozygous or compound heterozygous mutation in the QRSL1 gene on chromosome 6q21.

Identifier: DOID:0112117
Synonyms: COXPD40; QRSL1-related COXPD; QRSL1-RELATED DISORDER
Parent terms: is a autosomal recessive disease; is a combined oxidative phosphorylation deficiency
Evidence codes: IEA electronic annotation

Associated genes (1):
- Qrsl1 (glutaminyl-tRNA synthase (glutamine-hydrolyzing)-like 1): implicated via orthology, IEA based on QRSL1 (Hsa)
